# Azotemia

Organism: Homo sapiens
Source: Harmonizome dataset DisGeNET Gene-Disease Associations
Set type: disease
Association: gene-disease associations curated from genetic association studies
Measurement: genetic association by data aggregation from genome-wide association and other genetic association studies

An increased concentration of nitrogen compounds in the blood. (Human Phenotype Ontology, HP_0002157)

Genes (8):
APOL1, LCN2, REN, GH1, ACE, BTBD8, AVPR2, COL4A3

Link: https://www.disgenet.org/browser/0/1/0/C0242528
